# Measles virus genotype D4 hemagglutinin protein (gene: H)

Organism: Homo sapiens
Source: Enrichr library Virus-Host PPI P-HIPSTer 2020
Set type: human proteins that interact, or are predicted to interact, with a virus or viral protein
Resource: http://phipster.org/

Genes (19):
- BCAN (brevican)
- C4BPA (complement component 4 binding protein alpha)
- CD2 (CD2 molecule)
- CD46 (CD46 molecule)
- CD48 (CD48 molecule)
- CD55 (CD55 molecule (Cromer blood group))
- CD80 (CD80 molecule)
- CD96 (CD96 molecule)
- CSMD1 (CUB and Sushi multiple domains 1)
- NCR3LG1 (natural killer cell cytotoxicity receptor 3 ligand 1)
- NECTIN3 (nectin cell adhesion molecule 3)
- NECTIN4 (nectin cell adhesion molecule 4)
- SELP (selectin P)
- SLAMF1 (signaling lymphocytic activation molecule family member 1)
- SLAMF8 (SLAM family member 8)
- SVEP1 (sushi, von Willebrand factor type A, EGF and pentraxin domain containing 1)
- TIGIT (T cell immunoreceptor with Ig and ITIM domains)
- TRB (T cell receptor beta locus)
- VSIG4 (V-set and immunoglobulin domain containing 4)
